# sarcosinemia pathway

Organism: Homo sapiens
Source: Rat Genome Database Pathway Ontology annotations
Evidence codes: EXP inferred from experiment

A rare autosomal recessive metabolic disorder due to mutations in sarcosine dehydrogenase resulting in alterations of sarcosine metabolism.

Genes annotated directly: EXP from SMPDB (26):
- AGXT (alanine--glyoxylate aminotransferase)
- ALAS1 (5'-aminolevulinate synthase 1)
- ALDH2 (aldehyde dehydrogenase 2 family member)
- AMT (aminomethyltransferase)
- BHMT (betaine--homocysteine S-methyltransferase)
- CBS (cystathionine beta-synthase)
- CTH (cystathionine gamma-lyase)
- DLD (dihydrolipoamide dehydrogenase)
- DMGDH (dimethylglycine dehydrogenase)
- GAMT (guanidinoacetate N-methyltransferase)
- GARS1 (glycyl-tRNA synthetase 1)
- GATM (glycine amidinotransferase)
- GCAT (glycine C-acetyltransferase)
- GLDC (glycine decarboxylase)
- GLYCTK (glycerate kinase)
- GNMT (glycine N-methyltransferase)
- MAOA (monoamine oxidase A)
- PHGDH (phosphoglycerate dehydrogenase)
- PSAT1 (phosphoserine aminotransferase 1)
- PSPH (phosphoserine phosphatase)
- SARDH (sarcosine dehydrogenase)
- SARS1 (seryl-tRNA synthetase 1)
- SDS (serine dehydratase)
- SHMT1 (serine hydroxymethyltransferase 1)
- SHMT2 (serine hydroxymethyltransferase 2)
- SRR (serine racemase)

Identifier: PW:0001670
Synonyms: hypersarcosinemia pathway; sarcosine dehydrogenase complex deficiency pathway; sarcosinemia disease pathway; SARCOS pathway; SARD deficiency pathway; SARDH deficiency pathway
Parent terms: is a inborn error of amino acid metabolism pathway; is a mitochondrial disease pathway
